Organism: Caenorhabditis elegans
Source: Gene Ontology annotations
Aspect: biological process
Evidence codes: IBA biological aspect of ancestor; IEA electronic annotation

Genes annotated directly (1):
- R11F4.1 (putative glycerol kinase): involved in, IEA

Genes annotated directly: involved in, IEA; IBA (4):
Y50E8A.6, gpdh-3, gpdh-1, gpdh-2

Further genes annotated to more specific terms (1):
C55B6.1

GO term: glycerol-3-phosphate metabolic process
The chemical reactions and pathways involving glycerol-3-phosphate, a phosphoric monoester of glycerol.
Identifier: GO:0006072
Synonyms: glycerol-3-phosphate metabolism
Parent terms: is a alditol phosphate metabolic process
Child terms with annotated genes: glycerol-3-phosphate biosynthetic process (2); glycerol-3-phosphate catabolic process (2)
